Organism: Homo sapiens
Source: Gene Ontology annotations
Aspect: molecular function
Evidence codes: IBA biological aspect of ancestor

Genes annotated directly (1):
- PRUNE1: enables, IBA

GO term: exopolyphosphatase activity
Catalysis of the reaction: polyphosphate(n) + H2O = polyphosphate(n-1) + phosphate.
Identifier: GO:0004309
Parent terms: is a pyrophosphatase activity
